Organism: Homo sapiens
Source: miEAA, miRTarBase mature

microRNAs (43):
- hsa-miR-139-3p
- hsa-miR-6124
- hsa-miR-548c-3p
- hsa-miR-4327
- hsa-miR-4524b-3p
- hsa-let-7c-5p
- hsa-let-7b-5p
- hsa-miR-4458
- hsa-miR-1294
- hsa-let-7g-5p
- hsa-miR-3689d
- hsa-miR-577
- hsa-miR-4524a-3p
- hsa-miR-98-5p
- hsa-miR-3662
- hsa-miR-27b-3p
- hsa-let-7e-5p
- hsa-miR-3148
- hsa-let-7i-5p
- hsa-miR-4500
- hsa-miR-6134
- hsa-miR-3529-5p
- hsa-miR-4712-3p
- hsa-miR-1252-3p
- hsa-miR-877-3p
- hsa-miR-636
- hsa-let-7f-5p
- hsa-miR-24-3p
- hsa-miR-3138
- hsa-miR-3184-5p
- hsa-miR-424-3p
- hsa-let-7a-5p
- hsa-miR-6831-5p
- hsa-miR-3927-3p
- hsa-miR-7854-3p
- hsa-miR-423-5p
- hsa-let-7d-5p
- hsa-miR-6813-5p
- hsa-miR-6085
- hsa-miR-6515-3p
- hsa-miR-6851-5p
- hsa-miR-379-5p
- hsa-miR-4802-5p

microRNA set: SLC5A6
